# ASCL2-19796622 (part 2 of 2)

Organism: Mus musculus
Source: Enrichr library ESCAPE
Set type: gene sets from embryonic stem cell studies: binding targets, perturbation responses, interactions and screen hits
Resource: http://www.maayanlab.net/ESCAPE/

Up-regulated or higher, continued:
Tnfaip8l1, Tnfrsf11b, Tnfrsf13c, Tnfrsf25, Tnip1, Tnnc1, Tnnc2, Tnni2, Tnni3k, Tnnt1, Tnnt3, Tnrc18, Tns4, Tob1, Tox3, Tpcn1, Tpd52, Tpgs2, Tph1, Tppp, Tppp3, Tprg1, Tprn, Traf1, Trak1,
Treml4, Trh, Tril, Trim12c, Trim14, Trim21, Trim30a, Trim34a, Trim47, Trim61, Trim62, Trmt2b, Trmt9b, Trp53inp1, Trp63, Trpa1, Trpm6, Trpv4, Tsc1, Tsc22d1, Tsc22d3, Tsks, Tspan1, Tspan9, Ttc12,
Ttc28, Ttc39a, Ttc7, Ttc7b, Ttc9b, Ttll7, Ttyh2, Tuba1a, Tubal3, Tubb3, Tubg2, Tulp4, Txlnb, Txndc2, Uba7, Ubald2, Ube2h, Ube2l6, Ube2ql1, Ubxn10, Ucn2, Ulk1, Ulk2, Ulk3, Unc79,
Upk3a, Upk3bl, Urgcp, Usmg2, Usp13, Usp2, Usp29, Usp43, Usp53, Vash1, Vasp, Vezf1, Vgll1, Vgll3, Vipr1, Vmn1r199, Vmn1r212, Vmn1r67, Vps54, Vsir, Vwa1, Vwa5a, Vwa5b2, Vwde, Vwf,
Wbp2, Wdfy4, Wdr17, Wdr81, Wfdc18, Wfdc6a, Wfikkn2, Whrn, Wipf1, Wipi1, Wls, Wnk4, Wnt16, Wnt3a, Wnt6, Wnt7b, Wnt8a, Wwtr1, Xaf1, Xbp1, Xist, Xlr5a, Xpnpep2, Ypel2, Ypel5,
Zbtb10, Zbtb42, Zbtb44, Zbtb46, Zbtb7c, Zc3hav1, Zc3hav1l, Zcchc24, Zdhhc14, Zdhhc19, Zdhhc9, Zeb1, Zeb2os, Zfand4, Zfand5, Zfp11, Zfp202, Zfp264, Zfp36l3, Zfp467, Zfp516, Zfp521, Zfp59, Zfp607b, Zfp641,
Zfp747l1, Zfp758, Zfp781a, Zfp811, Zfp820, Zfp862-ps, Zfp931, Zfpm1, Zim1, Zmym3, Znfx1, Znrf1, Zyg11a

Down-regulated or lower (1423):
Hmga2, Ankrd6, 4930547E08Rik, Duoxa2, Nefl, Lpar4, Lgals7, Ier5l, Pdyn, Slc24a3, Thoc5, Zfp518b, BC018101, H2bc27, 9330162012Rik, Gm1322, Sfrp2, Lpl, Lgi3, Higd1c, Esp6, Prph, Arfgef3, Gm16425, Anxa3,
Gm20558, Gria3, Ankk1, 6720467L15RIK, Cyp2c54, Pawr, Cdc42ep1, 4930428D20Rik, LOC629091, Eprn, Map7d3, A830049F12Rik, Fgf15, Cebpd, Nlrc4, Sardh, EG328082, Sox7, Clca4a, Erich2, Bhlhe40, Pnma8a, Pla2g7, Sfrp1, Hoxc12,
Tff3, Clvs2, Defa24, Ly6k, 4933405E24Rik, Tnc, A730089K16Rik, Pde1b, 4930502E09Rik, 5031410I06Rik, Pamr1, Defa-rs2, Trav7-4, Snhg8, Ankrd34a, Mir124a-1hg, Pakap, 2210008F06Rik, Tnfaip8l3, E130202H07Rik, Plek2, Mcc, Eln, Ccno, Cxcl16,
Haao, C130040N14Rik, Gm5086, Dio1, Kirrel2, 1700039O17Rik, Zfp819, Pdgfc, Adam22, LOC433524, Sack1h, Kcnk4, 9430069I07Rik, Slc60a1, Gna14, 6030442E23Rik, Tacstd2, Plek, Cdkl4, EG625445, Arhgef38, Cadm4, Rerg, Hoxb4, Avpr1a,
Grb10, Klhl9, 2700033N17Rik, Irf2bpl, Tnfaip8l2, Ighv7-3, Abcg2, Gramd1b, Gli3, Cav1, Wscd1, Rtl5, Sult6b1, Prtn3, Cyp2u1, Cfap65, Gm1604a, 4933408N05Rik, Rxrg, Zfhx3, Tlr5, Igip, Baz1a, Hmga2-ps1, Tbx22,
Slfn10, Clnk, Foxd3, Mpped1, Bhlhe23, Cacng8, Sftpd, LOC677600, Itgal, Clu, Sycp1-ps1, Morrbid, Ube2u, Afg2b, Tns3, Trank1, 1700020N01Rik, GM3120, Bhlhe22, Ca2, Efcab10, Gabrr1, Ralyl, Pdzph1, Gm5602,
Catsperz, Mir670hg, Bmp8b, Dab1, Lmcd1, C78900, 4930568B11Rik, Efnb2, Or52r1c, Fgl2, Klk8, D1Ertd75e, Ttn, Tgm3, Fam131c, Zfp423, BC106175, Ebf1, Ceacam1, Ush1c, Nphs1, RP23-394O9.3, Prss42, Magee2, Or6d12,
Hpca, Ccdc154, Notch4, Gfra3, Coxfa4l2, Dlx5, Lst1, Slitrk4, D930007N19Rik, Ubtfl1, Olfr242, Lekr1, Nicol1, Zfp985, Gm1553, 4933405D12Rik, Efna5, Gm5468, Casq1, Zfp729a, Efcab9, Samd5, 4931440P22Rik, Gzmn, 1810041H14Rik,
Cyp11a1, Baalc, Sox30, BC032203, D730045B01Rik, Sema6a, Rptn, Tnmd, Lonrf3, LOC432488, 1700086P04Rik, AU022751, Susd1, Nat8l, Arhgap27, Or4g16, Adamts15, Bhlhe41, Ceacam2, Tmc3, Tmt1b, Ppp1r9b, Sox6os, Akr1b8, Rrad,
Slc16a3, P2ry1, Mtarc1, Tmem132d, Arl4a, Cyp2s1, Tet2, Lhx4, Mri1, Pnpla5, Adgrb3, 9930014A18Rik, Pigbos1, Nefh, Ptger3, Parp8, L1td1, Rhox10, Xkr6, En1, Rassf8, En2, 1700016D02Rik, C430039J16Rik, Slc30a10,
Ca4, AI854517, Sufu, Mmrn2, Slco3a1, Il13ra1, 2810408B13Rik, Cdc14b, Edn1, Apol6, 4933440M02Rik, Gm3336, 1600014C23Rik, Map2k3os, Zfp36l1, 1700042O10Rik, Pcdh17, 1700016P03Rik, Rpl10l, Accsl, Fam111a, Hoxb8, Cobl, Gm6314, Pllp,
H2bc21, Samd12, Epha2, Socs5, Apod, Pex39, Arhgef9, Thbs1, R74862, Gm14403, Sox1, Zcchc12, H4c12, Plod2, Cdrt4, Fzd5, Gm5606, Laptm5, Znrf4, Frmd4a, Gm20559, Stmn4, Lama1, Mptx1, Kng1,
Mfsd2a, Gdf1, Vmn2r26, Lrfn1, Ccn3, Ltb4r2, Frmd3, 1700030M09Rik, CLCA4, Klra7, Csmd2, 2200002D01Rik, Slc6a1, Col17a1, Prr5l, Nkx2-9, Sdc1, Ccdc110, Mlc1, Nfib, Tlx2, Pde3b, Dlx6os1, Neurod5, Dpf1,
2410080I02Rik, Rnase2b, Cryaa, Tbx21, Lrif1, TCTE3, V1RA3, Ndc1, Kcnf1, Smarca1, Pcdhac1, 5033404E19Rik, Efcab14, Tspyl5, Xlr, Hapln2, Prdm11, 6720475J19Rik, Gm16853, Cltb, Fgf8, Myc, Arc, Prss32, LOC380994, AI506816,
F2r, Ldha, Meis2, Twist1, Zswim6, Jade2, Slc22a16, B230344G16Rik, Rassf9, Prss3, Dennd5b, Chd5, Klb, Brsk1, Or1n2, Itpk1, Smim22, Rprml, E030042N06Rik, Neu2, 1700049E22Rik, Sec61g, Il10, Cfap161, Dcn,
Apob, Treml1, EG627902, Aoah, Eno3, A730054J21Rik, Ambra1, Egr1, A930006K02Rik, C130036L24Rik, Hoxb1, Nox4, Spats1, 2810002D19Rik, Il33, Adamts10, Platr7, Spaca6, EST974366, Rhox8, Anpep, 4930432B10Rik, Tmem273, Shisa3, Cav2,
Thtpa, H2bc8, 4930458A03Rik, Gstt4, Ptger4, Aqp9, LOC432562, Zc3h6, Slc4a11, Defa29, Plekha4, Tomm20l, Sly, Sall3, Tssk1, Gpr6, Wdr20rt, Noxa1, RP23-336F11.32, C130060C02Rik, Lrrc2, Ttll9, Snx24, Dnmt3b, EG665101,
Defa17, Zfpm2, Hck, Ms4a4b, Bst1, Hoxd13, Usp15, Kctd8, Adrb1, Fap, Bmp8a, Fkbp10, Cfap276, Gpc4, Tafa3, Gabra4, Dcbld1, Lgi4, Chst7, Ntng2, Slc35d3, Glod5, Ms4a4d, Mal2, Fcrlb,
9330118A15Rik, Fbxw13, Lrrc8b, Gdnf, Nab2, Rbm46, Dnajb5, Ifitm6, Krt73, Slc5a8, B830004H01Rik, Rfx6, Klf14, Gabbr1, Neurod1, Dhrs4, Ckm, Wt1, Igkv4-63, Cabp1, 9130015A21Rik, Defa23, Jph4, Bmper, C230040D14,
Fmnl2, Serpinb9e, Epop, 1700122O11Rik, Ppp1r14a, Scart1, Itpka, Nim1k, Ripply1, RP23-64F17.3, Nlrp9b, Prmt8, Icosl, E230012P03, G6pc1, Dusp18, Gpr139, Tulp1, 6720422M22Rik, Shank1, AI504432, Apln, Mettl8, Tescl, A030001D20Rik,
Edn2, Atp1a4, AI987944, 2900041M22Rik, Ano9, Igkv4-57, D8Ertd294e, Dach1, Fam240a, Rln3, Cd44, Nucleolin, Ccdc160, DBPHT1, Kcnma1, Jsrp1, Dlk1, Kdm4c, Slc51a, Rex2, Hoxb13, Etv4, Pcsk9, Slc6a15, 4732416N19Rik,
1810053B23Rik, Rasgrf2, Bmal2, Dnajc11, Defb28, L3hypdh, GM1291, Or9a2, Mllt3, Bcl11b, Bcl3, Wfikkn1, Efhd1, Slc7a10, F420015M19Rik, Lsm14b, Nudt16l2, Wnt5a, Phlda1, Hk2, Pdzd2, Tmem40, Bok, Slc1a3, Nxph1,
Rnf223, A630089N07Rik, Magohb, Dapl1, Cntn6, Fez1, Prrg4, Rtl1, Pym1, Myo15a, Myl9, Gm6117, Odad3, Ptchd1, Pramel52-ps, Rgs11, Map3k8, Mirt1, Steap2, Ap1s3, Slc5a7, Slc6a5, Pih1d2, 4933435F18Rik, Sall2,
Rarg, Clca1, Or12k8, Ifi211, Tal1, LOC56304, Ldlrad4, Hsd17b14, Tsx, Onecut1, Gm8659, Zc3h12a, Hmces, Moxd2, 9430099N05Rik, Ephb1, Gfra1, Fgf10, Prr7, Mcts2, Cdc42bpa, Ggt6, Srpra, Pfn3, Cmtm4,
1700029M20Rik, Gip, Gxylt2, Zmat4, Ovol1, Klrg2, Shc3, Etohi7, Mindy4, Apol8, 2010204K13Rik, Cilp2, Nr3c1, Clec11a, Styk1, Gng13, 5031434O11Rik, Enc1, Dapp1, Tnni1, 5033426E14Rik, Vmn1r24, Trim43b, Hdx, Sema5a,
Slc35f1, Ahnak, Syt4, Slc28a1, Trav3-3, Spaca1, A930024E05Rik, Matn2, C8a, Smim33, P3h4, Pou3f2, Dzip3, Oxct1, Gm9918, Robo3, Defa3, Plcl2, Akr1c18, Bola2, Hcst, Prps2, Dscaml1, Cripto, AV226208,
Fst, Dppa2, Tesc, Usp9y, Zyx, Akr1c13, Plcb1, Zfp979, Nog, Dbx1, Trav13-5, Wdr47, Sfrp4, Hoxb5, Fgf4, Adm2, Tpi-rs4, Tunar, Cfap119, 2010010A06Rik, Atp13a4, 4930439D14Rik, Nle1, Igkv4-68, Ccn4,
Adamts1, Aire, 5230400M03Rik, Basp1, Slc9b2, Boc, Myl10, 5430401F13Rik, Vmn1r46, MSZF17, Magix, Chst13, Bcl11a, Tmem253, Epb41l1, Itpr2, Fgf20, Gtsf1, Nt5e, Dock10, Prok2, Tent5b, Ak7, Grm6, Insm1,
F2rl1, Myo1f, Hoxc10, Igkv1-135, A630044M17Rik, Wdr95, Gm6658, Il27ra, Polr1has, D630039A03Rik, Hs3st4, Casq2, Mlh3, 5031438A03Rik, Hic1, Fndc1, Alx1, Igkv4-69, Vpreb3, Gm4166, Lmo4, Kis2, Dipk2a, Acp6, Ptprj,
Xdh, A730056A06Rik, Adgrl2, Noc3l, Gm11837, 4833422M21Rik, Fgf17, Nkpd1, Zdbf2, Wnt3, Slc4a7, Fthl17e, Fzd10, Vmn1r174, Mesp1, Tcf21, Tagln, 4930432E11Rik, Scgb3a1, Nkx6-2, Trpt1, 4930515I15, Hoxb7, Rpl39l, 5430421B17,
Trim54, Gm266, Zcchc13, 1810012K08Rik, A630078F23Rik, Etv6, C81272, Fev, A230083N12Rik, Ptgds, Ext1, Fam110d, Pgcka1, Esrrg, Bcl2, Wdr31, C4a, EG668730, Spink1, E330016L19Rik, C1qtnf9, Hoxd1, Pdha2, Ggt1, Cfap77,
Oog2, Rnf128, Sbk3, Krtap6-5, Col2a1, Slc9a2, Snora62, Itga8, Vwa3b, Nefm, 4930484I04Rik, Slx, B3gnt4, Diras1, 2200001K16Rik, Rnf225, Timm21, H2-M5, A530065N20Rik, Slc23a2, Armcx1, Fas, Zfp976, 4930486L24Rik, Aplp1,
Socs7, Sp5, Ifi44, Hoxa6, H4c11, Cyp2j5, Apol7e, Psd4, Rpl18a, Crlf1, Gpr135, Pigl, S100a10, Tktl2, Cyp3a11, Hoxa10, Dock2, Fut9, S100b, Plcd4, Lysmd2, Gap43, Atp1b2, Insc, Mmp16,
Mageb4, Zfp65, Abracl, Usp50, Tspan8, Cnn1, Nes, Defa4, 1810024B03Rik, Pax8, Elk3, Ushbp1, Lrrn2, Morn5, Serpina3n, Egr4, Galnt3, Trim67, Zfhx2os, Bcam, Or2y13, Gm8364, Nrcam, Igfbp3, B430319G15Rik,
Ndp, 2210418O10Rik, Rgs20, H1f6, Ighm, Spata45, Paqr9, Gvin1, Or8g28, Zfp975, Insl3, Cops3, Asb16, Gfod1, Treml2, 6430503K07Rik, Pcyt1b, Pitx2, Fam131b, Fthl17f, Vim, Sdc3, Vil1, Bcl6b, Pkdcc,
Anxa1, Cdkn1c, Cysltr1, Kcnq2, Cyp2c23, Znrd2, Fgf13, Mcf2, Cpeb1, 1700108N06Rik, Klra12, Gm839, Igh-V3660, Krt84, 4731417B20Rik, Mef2c, Fam162a, Defa1, Cd163, Tmem164, Jph2, Or1n1, Cited1, Myh8, Uprt,
Cox20, Jarid2, Cyp2a4, BC020535, Kras, H2ac13, Adamts19, Ptprv, Ca5a, TCRA-V8, Cntfr, Chad, Adam25, Ltb4r1, Peli3, Elapor1, Adam6b, D4Ertd681e, Plac8, Plaat1, A730006G06Rik, Tmlhe, Igkv1-131, Olig1, Perp,
Gata5, Spag6, Ccer2, Or6c76b, Amer3, Apol7b, Gpr55, 1700045I19RIK, Plekhb1, Gm6480, EG639418, 4930509E16Rik, Rarb, Vmn2r43, Fam162b, Rhoc, Eya1, Pla2g10, Gm5617, 2310047D07Rik, Zhx1, Pvt1, 9430085M18Rik, Vmn1r227, Gpr142,
B930099G20, Mapk11, Nptxr, Otud6a, Oprk1, 2410137M14Rik, H2-M10.4, LOC432596, Inhbb, Lhx5, Gpr160, Hoxc8, 2310047K21Rik, Gins2, Adipoq, Cyp2b19, Ca10, Wdr86, Or8b3, Tcap, Dpp4, Kcnab2, 8430423G03Rik, Dhh, Platr26,
Pten, Enkur, Cps1, Ptchd4, Zfp953, Mex3a, Fndc3c1, Wnt4, Zfp57, Gm5622, Nr2e3, Glt1d1, Syt1, Or5b21, Ptafr, C1qtnf2, Tmem63c, Mael, Cfap100, Krtap4-13, Ceacam20, Fnd3c2, C4b, Ccdc112, Dpys,
1700097N02Rik, 4930532I03Rik, Jph1, Mpp4, Ntn1, H2ac19, Fcgr2b, Elovl3, Cdk6, Fastkd5, BC049715, Islr2, Capn2, Rprm, Pabpc6, Tex18, BC033916, Tnik, Tspan7, Ms4a14, Spmip8, Wnt2b, Dram1, Gabrb3, BC016579,
Kcnh5, Ms4a6d, Mab21l4, P2ry6, D16Ertd472e, Ism1, Cfap263, Vmn1r53, A730061H03Rik, Calca, Teddm3, Skor1, Dusp6, Magea13, Urah, Myl7, Slc9a9, Eras, Cstdc4, Lratd1, Gsg1, Ctxn3, Ctxnd2, Ptx3, Egfr,
Ank2, 4930551E15Rik, Slc14a1, 4930503E14Rik, Pmis2, Anxa10, D430020J02Rik, Sox11, Dio3, Ccdc70, LOC545174, Tbc1d4, Vsig2, Tcp10a, Cyp2c40, Cyp2b23, Tmem69, Ano2, Srst, Zfp936, Zdhhc3, Or56a3b, Syt12, Neurl3, Cd52,
Cysltr2, 1110002L01Rik, Bcl2l15, Sh2d1a, Has2, Jag1, Clcnkb, Plekhf1, Pianp, Pcdh18, Tmprss11d, Pax6, Nr1i2, 4930563F08Rik, Zcwpw1, Slc5a1, G2e3, Cisd3, Epha1, Kcnj11, Serpinb9g, D10Ertd638e, Tmprss11b, Ankrd52, Akr1c12,
Iqank1, Gm4856, Henmt1, Dync2i2, Kctd16, Strn, Sh3pxd2b, Tdpoz2, Nfix, Camkv, Ly6h, Cdkl3, Mbnl1, 4930412F09Rik, Cfap144, Havcr1, Tmem141, Marveld1, Ggnbp1, Prex2, 5330413P13Rik, Tspan6, Zcchc3, Aass, Nkx2-3,
Lamc2, Akap14, Adcyap1r1, Cd37, Hes2, Myh4, Duoxa1, Lpp, Platr21, Cmklr2, Platr28, Dxcp2, Gdf5, 1700126G02Rik, Cytl1, 2810403G07Rik, Dnmt3l, Clcn5, Loxl4, Slitrk3, Cilp, Myrf, Lctl, 1700030E10Rik, Nkx6-3,
Hoxc13, Lyl1, Slc60a2-ps1, Tcerg1l, Trps1, C1qtnf5, 2010308F09Rik, Lamc1, Ca3, Nckap5, Kcns1, Ermn, Sypl2, Hopx, Cyp2b10, Ticam2, Sprr2g, Fam25a, Satb1, Crct1, Kdm2b, Gm525, 9330159F19Rik, Ldb2, 2810459M11Rik,
Mrc1, AA987161, Zfp933, Fjx1, Igkv4-90, Dok2, Cfap221, A730045E13Rik, Snord3a, Gpm6b, Plppr5, Lifr, Asxl3, Acp7, Oxct2b, Cdh2, Clmb, Nudt12, Chst5, Or6b13, Tmem125, Hipk1, Calcb, Pde4d, Mcrip2,
Pglyrp2, Actl7b, 4921511I17Rik, Pzp2, Ereg, Gm8437, Casp4, Hoxb6, Prss23, Scn3a, LOC676070, Lta, Scgb1c1, Actl10, Cabs1, Gm4013, Ern2, Hormad1, Klf5, Piwil2, 9430096G21Rik, 9130008F23Rik, Abca1, Or56b1b, D630024D03Rik,
Dlx6, 2310043L19Rik, Cnpy1, 2310003L06Rik, Steap1, Caln1, Cd200r2, Or14a260, Nkx2-2, Ifld5, Gbx2, Slc38a5, Rnf32, 2700054A10Rik, Klrb1c, Rhox13, Sh3gl2, Glrb, Or10aa1, Nufip2, Pramel3a, Smtnl1, 1110008E08Rik, Cacng4, Emilin3,
Klhl35, Igkv4-57-1, Calhm6, Fbxo17, Meiob, Igkc, Trim36, Zfp365, Tm9sf5, Cysrt1, Lgr6, Tbc1d9, Ppp1r1a, Sult1c2, Ly6d, Nkx2-4, Loxl2, Tmem229a, Irx5, Mtcl3, Akr1b1, Wdr35, BC052688, Kng2, Adh6a,
Sned1, Grid1, Isoc2a, Galnt6, Cth, 4930453H23Rik, Pdcl2, Ube2dnl1, Cacnb2, Abcb5, Ssbp2, 4933440N22Rik, Cimap3, Gbx1, Trim44, Ssbp4, 1700063H04Rik, Cbln2, Gm5590, Cd200l1, Hoxd8, Pde1a, Amer2, Ndufb11b, Wfdc15a,
GM1354, Znf41-ps, Shank3, Akr1c21, B830008J18RIK, Nrgn, Hlf, Rnase4, Fetub, Pla1a, Zfp759, Tfap2d, Myo1g, Cnnm1, Ntrk2, Tmem59l, Gpr62, 2310030A07Rik, Gabra5, Mgmt, Ppp1r3g, 3110005L24Rik, Ppm1j, Plk2, Fbxo11,
A330023F24Rik, 1700003E16Rik, Golt1a, Galnt13, Tet3, Rap2b, Ttll8, Tmem252, Napsa, Mark1, Fam181a, Gm94, Dock5, Etv1, Zbtb2, Ager, Adap1, Lama4, Stc2, Pfn4, Mlana, Pou5f1, Ca14, Defa6, 2310010J17Rik,
Hoxc6, D730045A05Rik, Ier3, Nobox, SI, Krt71, Prune2, Hycc2, Cox8c, Igkv4-91, Zbbx, 2310034G01Rik, Pcolce2, Prss35, Zic1, EG666692, Rnf217, Tnfaip6, Pnoc, 2310067E19Rik, Cfap43, Npr3, Hoxc9, Helt, Fgf3,
Hes3, Aadac, Gtf2a1l, Vps13a, Ncam1, 2210009P08Rik, Il20ra, Ccdc122, Lemd1, Zfp934, Cmbl, Bbs10, Sox3, Or8g4, Wnt7a, Cdyl2, Has1, Chrm3, LOC73899, Mllt11, Tfdp2, A730063M14Rik, 2500002B13Rik, Enox1, Gm12250,
C87161, Lrrc51, LOC105246914, Tmem88, Prss44, Lonrf2, E330010L02Rik, Clmp, 2310043M15Rik, Gm9949, Il24, Plpp2, Ms4a7, Gdpd2, Ankrd45, H3c13, Ccne1, USP-PS, Polr3gl, Lama2, 1700046C09Rik, Liph

Study: PMID:19796622
